AUNIP
Homo sapiens, miEAA, miRTarBase mature

microRNAs (3):
hsa-miR-484 hsa-miR-24-3p hsa-miR-193b-3p
